miR-548k
Homo sapiens, LncTarD

Negatively regulated targets (1):
- NPTN-IT1 (NPTN intronic transcript 1): Esophagus squamous cell carcinoma, sponge, cancer progression(+); PMID 29126868
